Organism: Mus musculus
Source: miEAA, miRWalk GO mature

microRNAs (29):
- mmu-miR-181a-5p
- mmu-miR-9-5p
- mmu-miR-150-5p
- mmu-miR-324-3p
- mmu-miR-145a-5p
- mmu-miR-30e-5p
- mmu-miR-34c-5p
- mmu-miR-301b-3p
- mmu-mir-505
- mmu-miR-28a-5p
- mmu-miR-149-5p
- mmu-miR-190a-5p
- mmu-miR-34b-5p
- mmu-miR-541-5p
- mmu-mir-28a
- mmu-miR-17-5p
- mmu-miR-23b-3p
- mmu-miR-362-5p
- mmu-miR-425-5p
- mmu-miR-15a-5p
- mmu-miR-505-3p
- mmu-miR-124-3p
- mmu-miR-24-3p
- mmu-miR-223-3p
- mmu-miR-340-5p
- mmu-miR-26a-5p
- mmu-miR-7b-5p
- mmu-miR-27b-3p
- mmu-miR-135a-5p

microRNA set: GO0060048 cardiac muscle contraction
